# Fragile XE syndrome

Organism: Homo sapiens
Source: Enrichr library Rare Diseases AutoRIF ARCHS4 Predictions
Set type: genes associated with a disease
Resource: https://amp.pharm.mssm.edu/geneshot/

Genes (200):
SERPINA11 F11 TMEM181 KDM3A ASGR2 APOM FGA COL27A1 PLCG1 NF1 PCM1 NOTUM C5 UBR5 SPTLC3 EHBP1 EP300 RALGAPA2 C3 UGT2B10 TF AMBP A2M SPTBN1 SERPIND1
USP24 MARF1 SLC13A5 CRLF1 PHF10 ASGR1 KCNB1 CP ALB LGR5 IGFBP1 ATRN SERPINA5 FGL1 ZKSCAN8 C2 MST1P2 KMT2C ATP11A KLHL14 MATN3 CNOT1 AFP RBM39 IGF2
AHSG PEG3 ELK4 SOAT2 AKAP13 TRIM24 EML4 WDR26 HELZ F5 RP11-404G16.2 NEDD9 PHKA2 C4B_2 DICER1 WNK1 MACF1 TAB3 CREBBP MED13 DUSP9 SLC23A2 ELP1 HIPK2 HECTD4
MBNL3 TCF20 ZMYM3 SERPINF2 ARFGEF2 APOA2 FREM1 RERE RABGAP1 RELN ACSS3 PROC SOS1 ITIH3 KDM7A UTRN OGA SNX5 SEC23A RALGAPA1 PIKFYVE FGG RALGAPB RFX7 SLC22A31
FMO5 AGT RREB1 GOLGA8B USP7 ROCK2 JMJD1C RELCH MAN1A1 SNTB1 CCDC183 RBM33 ITPR2 C2orf72 VPS13C PTPRS BRWD3 UNC93A CFI MST1 SERPINA1 BLTP1 TGFBR3 SLC5A9 ABCC2
KLB KDM3B COBLL1 ADGRG6 CHD6 FILIP1L SMLR1 C4A APOH ISM2 SMARCA1 EPO KMT2A NIPBL WDFY3 DHRS2 HPN NCOA2 SMAD4 PLCB1 USP34 SLC22A23 KHNYN ACSL4 OR7E111P
ATM BIRC6 DQX1 MYCBP2 TAOK1 SMG1 RAPGEF2 NFAT5 CLASP1 UBR4 BRAF ATP7B LNPEP FRAS1 NKD1 YLPM1 FOXN3 DIDO1 HERC1 ASXL1 RPS6KA3 GLUD1 HLF MED13L CEMIP2
SEMA4G BPIFB2 TOP2B SERPINA7 AFDN NR2C2 MIA2 AFF4 VPS54 GPT2 IGSF1 NIN DDX17 TRIP12 MBTD1 KAT6A MAP4K4 PEG10 F2 PANK3 SESTD1 HECTD1 BOD1L1 ITIH2 APOB
